Gene set: olfactory part of entorhinal cortex
Species: Homo sapiens
Database: Harmonizome dataset Allen Brain Atlas Prenatal Human Brain Tissue Gene Expression Profiles
Set type: tissue
Association: gene-tissue associations by differential expression of gene across tissues
Measurement: gene expression by microarray

High expression (1189):
OR10H1, DBNDD2, ICAM5, HSD11B1L, TMEM239, AWAT2, TMEM200C, AGBL3, OR52H1, KCNS1, C19orf53, ZCCHC12, WFDC2, C1QTNF9B, BMP8A, DDN, SERPINB2, LURAP1, ANKRD19P, YJEFN3, RASAL1, CFD, DUSP13B, UCN, PCDH11Y,
FAM131A, CA11, KCNQ1DN, GPR160, CRTAM, SLC60A1, SNORC, MICAL2, CHST8, EGR4, GSG1, FZR1, ABCC12, HAGHL, DEPP1, GUCY1B1, IPCEF1, TBC1D8B, SMIM29, ZNF727, MEPE, SEMA3D, NAA38, ASB6, ST6GALNAC6,
GABRA4, LINC00668, FCHO1, TEKT5, AIPL1, ESR1, KANK3, CDC42BPB, CAPN12, GNLY, CDK10, BDH1, KLHL31, COL24A1, VIPR1, CSH2, UBXN2B, TGFA, ALKAL1, FGFBP2, GAST, KLHL40, ABCA17P, CHMP1A, GGT7,
BNIPL, LOC151174, POLE4, RGS9BP, SULT1A2, SH3GLB2, LOC730098, REPS2, ZC3H12B, HCG9, C19orf73, LYSMD4, ZBTB37, C2orf80, HTR2C, ADI1, TRAPPC5, FHL5, GABRD, P4HA3, TENT5B, PEX11B, CCDC85B, CYP1B1-AS1, ETV2,
TCP10L3, ACBD4, KCNJ4, MAPK13, SEC14L5, C2CD4D, GUF1, GABRG2, FAM110C, FER1L6-AS2, C12orf71, PDSS2, GRAMD2A, SUB1, TMEM54, SPON1, ITPKA, STK16, LOC644450, NEU2, AREG, WNT10B, LANCL1, PPM1J, TAFA1,
VWC2, HNF1B, CHLSN, RASGEF1A, CPLX2, AGPAT1, FBXW12, CUBN, CFHR5, CCK, A1BG, EHBP1L1, GDA, SLC30A10, KCNT2, PAGE4, MESP1, CSMD3, SLC46A1, VSIG8, CFAP95, NEURL1, TMEM238, SQSTM1, FBXL9P,
STAG3L4, LOH12CR2, SELENOM, MIF, ADAM29, PGP, CCL28, HPGD, SIGLEC12, CORT, TEX14, GRID2IP, GDF10, BDKRB2, ZDHHC16, ATOH7, INGX, EFR3A, KRT12, TLL1, IZUMO1, C20orf204, ZDBF2, LINC00937, SIGLEC5,
PLCB1, LINC02908, MET, PIM2, GABRE, CDIPTOSP, FRA10AC1, POSTN, ADCY1, FAM186B, RRAD, GH1, BMS1, ACTA1, ALKAL2, EXTL1, GIPC2, C10orf95, WNT8B, TTLL2, EEIG2, TNFRSF6B, TARP, DNASE2B, ZCCHC18,
TRPC5, CLEC4G, SOWAHA, TXLNB, SCN1A, MAN1B1-DT, GPR26, GRB14, LOC388242, PEG10, LDB3, MYLK4, FBXL21P, FAM171A2, DEFB130A, PLK5, ALDH3B2, MAL2, ARHGEF33, PTER, IRAK2, C5orf46, CCND3, RAB23, ARMCX5,
CCDC32, FAM81A, ZNF468, BEX1, TMEM160, ZNF829, PTGER3, NUDT16L1, RECQL5, GDPD1, RARG, CATSPERE, PPM1M, RXFP1, CNTD1, PPFIA4, SLC30A3, FCAR, ASB15, CFAP65, CHRM3, ARMC10P1, LOC79160, SMCR8, VSTM5,
KCNIP3, CRLF1, ATF7IP2, ISX, TRPC6, CAMK2A, IQSEC2, DNAJC5G, SHISAL2A, OR2A14, TRIM74, SYAP1, SLC2A13, CALB1, ERBB3, FAM151B, CROT, IFI6, ACOT12, STKLD1, SULT1A4, IDS, CMTM1, DACH2, NIT2,
CLTC, RIIAD1, RPRML, SEMA4F, FBXL16, ABHD17AP3, BTBD8, DNHD1, CSH1, CDK9, IMPG2, PRLR, DGKE, TFR2, ZNF74, SLC12A1, ATRNL1, CX3CL1, PPP2R5A, BCL2L10, KCTD15, SCGB1D4, KRTAP20-3, PLD5, TUSC2,
NUPR2, RELB, C20orf203, PAX8-AS1, CARD10, PDGFC, FLJ22184, RASGRP1, YPLR6490, AP1S2, CATSPERB, GPR158, FCRLB, STYX, FLT3, ANGPTL6, B9D1, MAGEA2, DYDC2, TTC39B, AMN1, SNCA, DUSP23, ABCB9, SNX18,
HPCA, SLC27A6, PLPPR4, PRR5-ARHGAP8, PARD6A, HIGD1A, MATK, ATP5MC1, ZNF205-AS1, HAX1, GLRA3, TSSC4, CLSTN3, GPR88, PSME3, TBX19, RAB10, FABP3, DECR2, MATN1-AS1, STK32A, LOC441666, CPNE6, ZNF396, PROM2,
DGKG, ZNF280B, TNFRSF10C, MXD1, VWA5A, CCNE1, FAM234B, SELENOW, UQCR11, ZNF876P, MS4A2, PDE4DIP, NCALD, NME5, TMEM125, SAA2, FAM185A, PKD2L2, SLAMF6, CEBPA, DUSP5, SH3RF3-AS1, FER1L5, PRNP, PSTK,
FAM153A, QTGAL, MYF6, F12, TATDN3, SAE1, STMND1, COMP, HAPLN2, GRM1, POU2AF3, NPR1, ABCA5, MAP1A, CMTM4, ISG15, EPOR, MAP7, CKM, LGALS7, PYDC1, LOC440934, NWD2, MAEL, SLC22A16,
HOOK1, ZNRF2, ADGRL3, HLA-DQB1, CA7, RAMP2-AS1, PYCR3, TMED8, MIR7-3HG, TIGD4, HMGB4, SLC2A7, ACOT8, RAB3IP, CRHR1, CARD18, SLC16A14, GCLC, SLC16A7, SMOC2, LRSAM1, LOC653513, QPCT, OSTM1, FGL1,
STX17-AS1, EGR3, KCTD2, MYH3, TRUB1, AKAP14, PPID, DENND10, LOC100132240, BDKRB1, PLAAT5, WSB2, OMG, LGALS13, DNAH6, TAF9B, TACSTD2, B3GALNT2, AMPH, CDADC1, CNOT3, IAH1, DISC1, LOC100288911, LOC392145,
LINC00239, ZNF706, PHYHIP, KLK9, MS4A3, DEFB104A, GORASP1, CFAP47, LGALS7B, BMAL1, CCN3, AOAH, PRR7, TLK1, ASPHD1, PSPH, EDEM3, ARMC10, MAP2K1, ZMYND15, FAM8A1, AIFM2, TMEM154, ZCWPW2, ATXN1,
HSPBP1, CPO, ARHGEF28, ABITRAM, POPDC2, FGF12, DAW1, GVINP1, MRTFB, GHRHR, GLS2, MST1L, RAPGEF5, TMEM117, PKP4, TCP10L, RNF7, NAT14, ARF3, NKX2-6, TPRG1, PIK3C2G, BAIAP2, CALM3, CDKL1,
RAPH1, ANKS1B, COX7B, GJD3, PFKFB4, SPATA6L, RAB15, SLC67A2, KCNJ3, FAM13C, LOC100130815, BORCS6, OLFML1, IFRD1, JAZF1, GRHL2, USP26, LHX3, ACVR2A, CRX, ZNF613, SYTL1, TEF, GALNT13, RHPN2,
TAF7L, LAGE3P1, MSANTD2, RNF212, FABP12, OR2Y1, IL1R1, SLC7A4, PNMA8B, B3GALNT1, CFAP119, MDP1, PTPRR, PTRH1, ARL6, CERS3, ABHD17A, GPR61, NECAB1, WDR73, CLC, TPCN2, C11orf97, RARS2, EDIL3,
CCDC6, DCLK1, GPR162, TYW5, BMP2, TATDN2, ACSL4, C1QTNF9, ADGRB3, GRIA2, HBQ1, DDX43, ABHD17AP4, COMMD5, MTARC2, LCA5L, UBE2W, CYP4X1, MANSC1, DNAL1, UQCRQ, CHRD, NEBL, LLGL1, ABHD10,
SHISA5, ZNF415, CCZ1B, ODAD1, CCL20, SLC1A6, KRAS, THEMIS, P2RY11, MCRIP1, MRC1, CYP1B1, BRMS1L, SLC9A6, GRP, AP1S3, NPB, CALM2, PPP3CA, NEGR1, TIPE3, CPNE7, FOXQ1, SRPK2, DPH7,
OR14I1, AOX1, SCAMP5, FAM153B, OCM2, GUK1, KL, CGREF1, ORC4, ATP13A5, SLC39A10, ZFP2, RASGRP2, LOC100129935, LRRC73, PAEP, HEXA-AS1, NBPF4, MTFP1, STAP2, GPR151, RRM2B, HECA, WDR44, B3GAT2,
TRIM7, CLBA1, HLA-DQA2, LINGO4, HTR7, ARHGAP8, SLC23A2, ASB13, OR8B2, C1QL3, TMEM26, EPHA5-AS1, PLCB2, CROCCP2, TSHZ1, CHRNE, FNDC3A, PNPLA7, TMEM47, LRRTM3, KCNH7, GLMN, TBC1D3P5, SSTR3, KCNC2,
STXBP5, XDH, TM2D1, MPI, NT5C3B, DYNLL1, TPRG1L, ALCAM, PRAMEF7, GJA3, PGM2L1, PDE11A, PCDHGB2, AMZ2P1, NR6A1, SLCO2A1, RAPGEF3, SMKR1, GUCY1A1, COL28A1, CDC50A, RRAS2, GHITM, IRF8, HOMER2,
HENMT1, OR6K6, RPGRIP1L, NEU3, KRT28, LOC400590, KDELR3, SCAMP1, LSM10, BOLA1, PAK6, NALCN, CNGB1, ZNF837, FAM216B, TMEM170B, RTBDN, ST18, SLPI, LIN7B, MSANTD1, ADAM20, EPHA6, NCDN, OR4D9,
MRPS35, ZRANB3, IFT43, HTR5A, FAM3C, LOC100131289, RAB24, BHLHE22, RPAP3, FEZF1, SARDH, SRSF8, ADGRG5, LOC619427, RABEP1, NEK10, GFUS, FIGLA, TNNI3, WDR17, SLC16A2, SPCS3, XIAP, UPP2, LGI1,
ZNF548, IQCF3, NDUFB6, ZNF280A, MICU3, NCOA7, PCF11, XCL1, CCKBR, SCAI, SLC4A10, ATP6V1C1, CDC42EP2, AGXT, NR4A1, ZNF239, THBS4, CD37, USP15, AMTN, SYT13, RGS20, VN1R5, MSTO1, DNAJC12,
SNHG28, CFAP157, TRAPPC11, DLL3, DOCK3, RITA1, TBX10, TSTD1, LINC02693, XK, KLHL2, NUDT18, PPM1N, PDE2A, FAM187B, SPHKAP, BID, NDUFS5, TDRD1, CABP2, TMEM95, GFPT2, ZNF271P, RUNDC1, UBE2A,
ETFDH, FBXO28, PNPLA8, TIAM1, COPS4, PTGER4, SNCG, ACTR3C, PTGS2, ADAM21, CETN4P, PEBP4, LOC375196, POLR2F, STK32C, PFKFB1, ENTREP2, MICB, FADS3, RNF19A, RABGAP1L, PIN1P1, FZD1, ENTPD6, NDUFB1,
GJA10, ASB2, SACK1F, CYP19A1, NRSN2, NLE1, ENDOD1, FLCN, MYO3B, TNFSF9, TP63, DUSP3, CES5A, SCN3B, LINC02870, AGBL5, AMN, OLFM1, BTBD3, PDXP, CPA3, PTK2B, NPAP1, PKNOX2, HACL1,
FTCDNL1, ZBTB41, LINC01590, FAM225A, FAM209A, FOXB2, PRDM7, RAB6D, ZKSCAN8, TMEM126B, DNLZ, ANKRD13C-DT, UROS, MLX, LINC01346, KLHL21, UBE2E3, TRPM4, PPIL1, MORN3, C2orf69, MCRIP2, C1orf53, MOB1B, ATP6V0B,
RNF41, WNT10A, TMEM134, PRRT3, C10orf55, SYNDIG1, CXCL5, NAP1L5, GABRA1, DEGS2, CPEB1, CEBPD, GALNTL6, AZIN2, S100Z, PWWP3B, CARTPT, NR2F2, TIFAB, JUNB, MPO, ARL16, OOEP, BBS5, DLST,
NTNG2, MYL7, DNAH7, NADK, CAMK2D, SST, SOAT2, C1orf52, VOPP1, EPDR1, MIR22HG, RSPH9, SERPINB3, ICA1, EGR1, CHAC1, DENND1B, SLC51B, KRT35, NRTN, NFKBIZ, PLOD3, CIDEC, MS4A8, EIF2S2,
ANTKMT, TRNT1, RIN1, ATP5IF1, SDHAF4, LRRK2, ECEL1, DHDH, GABRQ, MCUB, MAGIX, PSD3, TYR, TPTE, HDAC11, CDKN1C, MARCHF11, VPS37A, PTPRE, ARID5B, FLG, TIMM17B, CPE, WNT9A, CELA2A,
GARIN5A, PNPT1, ADAMTS16, SUCLA2, DUSP2, CATIP, EIPR1, LINC00473, LOC646670, FUOM, PCP2, IGLL1, ALKBH6, ERVMER34-1, M1AP, FMR1NB, NSF, REN, PCDHA3, NLRP4, MDH1, GBA1, EDC4, CALHM6, ACKR3,
ERO1A, COG6, PMS2P2, IGSF22, GPLD1, CEMIP2, KIAA0232, CD163L1, ARL4A, LOC440570, GDF1, OXR1, BATF3, TBC1D9, TRNP1, PCYOX1L, SYNJ1, CCL13, DUSP9, SPIN2B, LYPLA2P1, HCP5B, PRMT9, DNAAF11, SLITRK2,
RTL4, CXorf58, NRN1, NUDT11, DEMA1, LINC02716, ZFP69, NPNT, HS2ST1, RGL1, HSPA14, ZWILCH, TBC1D12, TNFRSF10D, SPIN2A, GRIN2A, C1orf115, KCTD16, VPS50, APOOL, SAMD15, BTBD18, TNFSF4, SLC30A9, MYO15B,
PGAM5, ULK4, MUC2, CHRM1, MRPL40, ZNF597, RERG, ANOS1, DLAT, SPDYA, FBXO9, CARNMT1, FAM229B, CYP4F35P, SLC25A30, GABRA6, TMEM61, TMEM141, GABRB2, SSTR1, MAP3K5, RCOR1, BFSP2, SSBP4, LIN7C,
METTL5, FAM90A1, CCDC157, CFAP36, ATP6V1E2, HLA-DPB2, EMC1, PARL, EVX2, MARS2, LOC100133211, SS18L2, EEF1E1, ANKRD30B, NDUFB3, CHIC1, YKT6, TMEM232, LOC729652, SNX4, CMTM2, CHCHD1, TMEM38A, FOSB, OTP,
KCNK6, PRRT1, PCDH17, PSMA6, SCYL2, CORO1A, COX16, TOR2A, FNDC8, LRRC39, SLC25A14, SLC4A4, POLR2K, DNAH5, PRH1, PIP4P1, ITGA2B, CATSPERT, C19orf25, HLA-DRB3, SLFN5, STARD5, CFB, BBLN, RIN3,
LY6E, TYSND1, NXPH2, TBC1D7, CNIH3, FYRD1, INPP5A, ZBBX, FAM204A, RBBP8NL, ACKR2, ATXN1L, OGN, BICDL2, PPP1R1B, TEN1, PIH1D2, NOL12, RNF17, DCAF12L1, ZFYVE21, LRRC8B, RAB26, SNX10, LHFPL2,
ZDHHC2, ETV7, AP1AR, ZC2HC1B, SPMIP2, DNAAF19, TBC1D32, SRMS, PKD1L2, KCTD3, CYB5R2, OR52N5, PRKCE, SLC68A1, CFAP206, IL34, RMDN2, SPACA9, LILRA3, MRPL55, CNST, MARCO, AARD, PNMT, ASTN1,
CIDECP1, NBN, GHSR, SERPINB9P1, IZUMO4, TSPAN17, CCDC13, KRTAP6-2, ZBTB9, EFR3B, PEX7, ZNF624, FNDC4, LOC729887, POMC, C1GALT1, RAPGEFL1, DTX2P1-UPK3BP1-PMS2P11, HTR2A, MTERF2, ARC, CLIP1, GJA8, SGCG, SERPINE3,
KCNK1, TMEM191C, PTGDS, FAM178B, SLC2A3, C9orf57, KMT2D, FAM135B, SLC24A3, CYSRT1, ARPC5L, TOLLIP, BMPER, NBDY, NLRP1, TYRP1, HPRT1, ZFYVE28, EFCAB12, EBF2, CYRIB, CDKN1A, RXRB, ACSM6, GALNT3,
NPTN, FLJ23867, AP2B1, CRELD1, ITM2B, SULT1A1, ANO5, ZNF607, MAP1LC3A, BBS12, TDRD10, KPNA4, CYP1A1, BCAR4

Low expression (412):
ANKHD1-EIF4EBP3, PMEPA1, ST13P18, ST13P2, PRPF19, BACE2, STARD9, KANSL1, NAIP, SEC11A, ZBED3, ANP32D, ATP7A, ST13P1, HELZ, CBX2, ST13P4, GOLIM4, HVCN1, MACROH2A1, LOC440181, DHTKD1, USP40, DECR1, KANK1,
HEATR6, ZNF490, UBXN2A, PABPN1, SINHCAF, ZNF638, GTF3C6, UBE2R2, ITGB1, IK, ZSCAN25, WASF2, PIP4K2A, ACER3, NFATC3, KPNB1, HNRNPA1L2, OSBPL2, CHAF1A, CLK2, MASP1, BUD13, GINS2, TICRR, FOXO3,
LOC100129034, SGPL1, SLC46A3, ACP6, KRABD3, GCN1, TGIF2, YBX3, PLEKHH3, GTF2A2, PLP2, KRI1, CSRP1, PIR, HADHA, BRD7P3, AQR, HUS1, KLHL20, C20orf96, ABCB7, HNRNPA3, GUSBP1, NLRX1, UVRAG,
HCFC1, SHMT1, TAPT1-AS1, KIF20B, SCAF11, DDR2, GAR1, DHX38, HNRNPA1P12, TICAM1, KHNYN, LOC644563, HNRNPKP3, DPY19L3, REPIN1, GUSBP2, TMEM97, CREBBP, SYNE2, SYTL3, GCLM, APPL2, SNCAIP, ZNF462, HHIPL1,
CLIC4, BCCIP, OTULIN, MAN2B1, TMEM98, PBRM1, GUSBP11, OR7E24, KRABD2, MRPL51, PRECSIT, SLC16A5, MDK, FBXW4P1, DHRSX, OR7E36P, LARS1, GCC1, EZR, ZNF792, FTSJ3, GALNT2, RIPK1, H2AZ2, TAF15,
OFD1, PASK, ZNF395, CDCA7, RTRAF, HMBOX1, RBM17, HNRNPA3P1, MID1IP1, METTL16, ZC3H8, NEDD1, SMYD4, RBM19, CYP39A1, RNF135, CAB39, CLPX, MYO10, RPA1, ACTL6A, PML, SP2, PDCD6IP, CDK11A,
P3H1, NUCLEOLIN, GINS4, HNRNPA1P33, PGGT1B, OS9, ANKS6, SMG6, HDAC1, DDAH2, HNRNPA1, TRRAP, RBBP9, ALMS1P1, RABL6, ERCC6L2, TULP3, ECI2, GTF3C5, PHF10, FOXP1, CNTFR, HADHB, CCDC50, ARFGEF2,
LYAR, XPO4, GTF2I, AS3MT, RNF213, RAB9A, MED11, DHFR2, RFC4, PPM1G, PHB2, DCAF1, KAT6A, SLC8B1, THNSL2, ARID1A, LOC149351, DLG5, H4C5, TAF7, PHACTR4, GATAD2A, AATF, TIMM9, TOP1MT,
ADCY7, PSMA1, MAN2A2, MMEL1, HPS4, ASGR1, SUGT1, GIMAP1, H2AC21, HNRNPM, DCHS1, BCL2, ROR1, KIF26A, FIZ1, DNAJB6, TTK, ZNF563, PCDHB19P, OTOS, CNTRL, SEC14L2, GLIDR, POLD1, JAM3,
ANP32BP1, ZNF212, DEPDC7, NOX4, NINL, CREB3L4, LSM2, BCL6B, GSTO1, ANKZF1, APLP2, XRCC1, ANKRD13A, SAPCD1, KLC1, PTPDC1, SVIL, MRPS18A, SLC25A38, TRAM2, HNRNPUL1, SRSF4, USP48, LRRC8A, PSKH1,
CAD, TCF3, DYNLT1, TSPAN6, ATAD5, CD48, DIDO1, BRD7, DOP1B, SGCB, VANGL2, DNA2, SFXN1, INTS14, CDNF, NGLY1, UTP14A, EPB41L2, WNT3, RALGAPA2, CTDSP2, HNRNPA1P60, PXDN, PSMD11, OBSL1,
GATAD2B, CHST14, RBP1, CELF2, CATSPERG, TCHP, ARHGAP11B, DNMT3A, SLCO5A1, ATP6V0E1, LIX1L, SPDL1, ZW10, NPHP3, H2BC5, RBBP4, ETV3, TMED4, EPB41L5, RBPJP6, TMEM87A, NOL7, SAT1, MAGOH, NONO,
POLR2D, MYO5C, EXOSC10, NEK3, CDC14C, LUC7L2, PPARA, SLC38A10, NFYC-AS1, LZTS2, FGFR2, ANP32CP, ZC3H13, CHTOP, GANC, PCBP2, ITGB1BP2, SCRIB, ZFC3H1, FPGS, BICD1, PLIN2, AMIGO3, HNRNPD, OR7E156P,
ETHE1, SSH3, NSRP1, SLC25A13, S100PBP, MIR924HG, TMEM248, PCNA, KANSL3, KRTAP25-1, TLE4, VTI1A, LSS, CCDC47, STK40, TSEN15, TRIP11, DRC10, DLEU1, INCENP, MMP19, BAZ1B, ZFPL1, TUBD1, BTF3P11,
IGSF9, RCC2, LRRC58, POLDIP3, TUBGCP5, MAPKAPK3, FAF2, KIF13B, SKA2, CBL, ATP11B, UBAC2, SLC35B3, QSER1, FCHSD2, LMNB1, NRF1, RELL1, RPUSD4, TKTL1, CAPN15, GJD4, MED1, TBC1D16, ANKFY1,
NEDD4, PHF2, EP400P1, MTHFR, METTL17, GSTZ1, SYMPK, NAPRT, PANK1, LOC100128361, CHCHD7, AGO2, ZNF100, MCM3AP-AS1, LOC100289230, H1-2, RMI1, NEIL3, SNRNP200, MYCBP, EIF3L, MFAP1, C15orf62, ACTMAP, RPRD2,
CYP20A1, NES, FKBP15, LINC00997, BTBD7, CNEP1R1, BLOC1S5, SLC25A20, TIMELESS, RALBP1, ACAA2, ARL5B
